# mutism

Organism: Rattus norvegicus
Source: Rat Genome Database disease ontology annotations
Evidence codes: ISO sequence orthology

A speech disorder that involves a complete inability to speak.

Genes annotated directly (16):
- Pmm2 (phosphomannomutase 2): ISO from ClinVar PMID:10386614
- Mto1 (mitochondrial tRNA translation optimization 1): ISO from ClinVar PMID:22608499
- Magel2 (MAGE family member L2): ISO from ClinVar
- Bicd2 (BICD cargo adaptor 2): ISO from ClinVar PMID:25741868
- Dmxl2 (Dmx-like 2): ISO from ClinVar PMID:25741868
- Kcnb1 (potassium voltage-gated channel subfamily B member 1): ISO from ClinVar PMID:25741868
- Abca4 (ATP binding cassette subfamily A member 4): ISO from ClinVar
- Mef2c (myocyte enhancer factor 2C): ISO from ClinVar
- Bdp1 (BDP1 general transcription factor IIIB subunit): ISO from ClinVar PMID:25741868
- Satb1 (SATB homeobox 1): ISO from ClinVar PMID:28492532
- Ttn (titin): ISO from ClinVar PMID:25741868
- mt-Nd4 (NADH dehydrogenase 4, mitochondrial): ISO from ClinVar PMID:14581685
- Prss12 (serine protease 12): ISO from ClinVar PMID:25741868
- Cntnap2 (contactin associated protein 2): susceptibility, ISO PMID:21193173
- Myo7a (myosin VIIA): ISO from ClinVar PMID:25404053
- Shank3 (SH3 and multiple ankyrin repeat domains 3): ISO from ClinVar PMID:24759409

Identifier: DOID:4189
Synonyms: Conversion Mutism; conversion mutisms; Elective Mutism; Elective Mutisms; Kussmaul's Aphasia; Kussmaul Aphasia
Parent terms: is a Neurodevelopmental Disorders; is a speech disorder
